# myoblast proliferation

Organism: Drosophila melanogaster
Source: Gene Ontology annotations
Aspect: biological process
Evidence codes: IGI genetic interaction; IMP mutant phenotype

The multiplication or reproduction of myoblasts, resulting in the expansion of a myoblast cell population. A myoblast is a mononucleate cell type that, by fusion with other myoblasts, gives rise to the myotubes that eventually develop into skeletal muscle fibers.

Genes annotated directly (3):
- lbl (ladybird late): involved in, IGI with lbe PMID:17205126
- Rac1 (Rac1): involved in, IMP PMID:16125691
- lbe (ladybird early): involved in, IGI with lbl PMID:17205126

Identifier: GO:0051450
Parent terms: is a cell population proliferation
